# cardiac muscle cell action potential (GO:0086001)

Organism: Homo sapiens
Source: miEAA, GO Annotations indirect mature

microRNAs (29):
- hsa-miR-6867-5p
- hsa-miR-574-5p
- hsa-miR-8068
- hsa-miR-6499-3p
- hsa-miR-186-3p
- hsa-miR-19b-2-5p
- hsa-miR-147a
- hsa-miR-2113
- hsa-miR-9-3p
- hsa-miR-4455
- hsa-miR-21-5p
- hsa-miR-511-3p
- hsa-miR-6818-5p
- hsa-let-7b-5p
- hsa-miR-155-5p
- hsa-miR-19a-5p
- hsa-miR-520h
- hsa-miR-3973
- hsa-miR-16-5p
- hsa-miR-2052
- hsa-miR-561-3p
- hsa-miR-4446-5p
- hsa-miR-19b-1-5p
- hsa-miR-297
- hsa-miR-5010-3p
- hsa-miR-520g-3p
- hsa-miR-567
- hsa-miR-31-5p
- hsa-miR-223-5p
